GlyGen Glycosylated Proteins
Organism: Homo sapiens
Source: Harmonizome
Proteins glycosylated by saccharide ligands from glycosylation site citations

## G92684AL
Genes: ACE2

## G09480OP
Genes: GYPA, GYPB, GYPC

## G81375TC
Genes: ICOSLG, LTF, PIGR, PTGDS, UMOD

## G93519WM
Genes: ORM2

## G77199IL
Genes: THBD

## G40740AD
Genes: AGRN, AHSG, HSPG2, SPP1

## G00666EC
Genes: APP

## G90348RI
Genes: AMY1C, LTF

## G99375FM
Genes: CEL

## G29239NH
Genes: KLK3

## G59655SA
Genes: KLK3, PROC

## G14358WN
Genes: CGA, TSHB

## G51562OR
Genes: EPO, TFPI

## G40792UP
Genes: CDS2, IGHG4

## G04576KS
Genes: KLK3

## G43734MM
Genes: AZGP1, LAMP1

## G22674CI
Genes: CEL, IGHG1, IGHG2, IGHM, JCHAIN

## G72221XM
Genes: KLK1

## G75154UG
Genes: EPO

## G43648DB
Genes: LTBP1

## G33241WC
Genes: F3, UMOD

## G82410AF
Genes: EPO

## G17409FQ
Genes: KLK3, PROC

## G03597FX
Genes: RHO

## G69982RY
Genes: EGFR

## G22573RC
Genes: CSN1S1, PSAP

## G79941IJ
Genes: ACE2

## G59575FI
Genes: NAGA

## G88696CU
Genes: EPO

## G88461FF
Genes: KLK1, PLAT

